Organism: Mus musculus
Source: CellMarker 2.0
Tissue: Bone marrow
Condition: normal

Marker genes (1):
- Vpreb1a (V-set pre-B cell surrogate light chain 1A): experiment (PMID 33077975)

Cell type: Lymphoid progenitor cell, Bone marrow
Cell Ontology: CL:0000838
Papers: A new lymphoid-primed progenitor marked by Dach1 downregulation identified with single cell multi-omics. Nature immunology 2020 (PMID 33077975)
